GO term: protein localization to perinuclear region of cytoplasm
Species: Canis lupus familiaris
Database: Gene Ontology annotations
Description: A process in which a protein is transported to, or maintained in, a location within the perinuclear region of the cytoplasm.
Identifier: GO:1905719
Synonyms: protein localisation in perinuclear region of cytoplasm; protein localisation to perinuclear region of cytoplasm; protein localization in perinuclear region of cytoplasm; protein localization to perinuclear cytoplasm
Parent terms: is a intracellular protein localization
Aspect: biological process
Evidence codes: IEA electronic annotation

Genes annotated directly: involved in, IEA (5):
AKTIP, FHIP1A, HOOK1, HOOK2, HOOK3
